# serotonin receptor signaling pathway

Organism: Mus musculus
Source: Gene Ontology annotations
Aspect: biological process
Evidence codes: IBA biological aspect of ancestor; IDA direct assay; IEA electronic annotation; IMP mutant phenotype; ISO sequence orthology

The series of molecular signals generated as a consequence of a serotonin receptor binding to one of its physiological ligands.

Genes annotated directly (9):
- Htr7 (5-hydroxytryptamine (serotonin) receptor 7): involved in, ISO
- Htr2c (5-hydroxytryptamine (serotonin) receptor 2C): involved in, IBA
- Htr1a (5-hydroxytryptamine (serotonin) receptor 1A): involved in, IMP PMID:9826725; ISO
- Htr3a (5-hydroxytryptamine (serotonin) receptor 3A): involved in, IDA PMID:38177669; IEA; ISO
- Htr2b (5-hydroxytryptamine (serotonin) receptor 2B): involved in, IBA
- Gper1 (G protein-coupled estrogen receptor 1): involved in, ISO
- Htr2a (5-hydroxytryptamine (serotonin) receptor 2A): involved in, IBA
- Htr3b (5-hydroxytryptamine (serotonin) receptor 3B): involved in, IEA; ISO
- Slc6a4 (solute carrier family 6 (neurotransmitter transporter, serotonin), member 4): involved in, ISO; IEA

Complexes and other annotated entities (1):
- 5-hydroxytryptamine-3A receptor complex: involved in, IDA PMID:38177669

Further genes annotated to more specific terms (4):
Adcy6, Gnas, Htr4, Htr6

Identifier: GO:0007210
Synonyms: serotonin receptor signalling pathway
Parent terms: is a signal transduction; part of cellular response to dopamine
Child terms with annotated genes: adenylate cyclase-activating serotonin receptor signaling pathway (5); serotonin-gated cation-selective signaling pathway (2)
